# negative regulation of osteoclast proliferation

Organism: Homo sapiens
Source: Gene Ontology annotations
Aspect: biological process
Evidence codes: IEA electronic annotation; IMP mutant phenotype; ISS sequence or structural similarity; NAS non-traceable author statement

Any process that decreases the rate, frequency, or extent of the multiplication or reproduction of osteoclasts, resulting in the expansion of an osteoclast cell population.

Genes annotated directly (3):
- GREM1 (gremlin 1, DAN family BMP antagonist): involved in, IMP PMID:15539560
- PHF7 (PHD finger protein 7): involved in, ISS; IEA
- TNFAIP3 (TNF alpha induced protein 3): involved in, NAS PMID:21127049

Identifier: GO:0090291
Parent terms: is a negative regulation of leukocyte proliferation; is a regulation of osteoclast proliferation
Regulates: negatively regulates osteoclast proliferation
